GO term: protein retention in Golgi apparatus
Species: Sus scrofa
Database: Gene Ontology annotations
Description: The retention of proteins within the Golgi apparatus. Golgi-localized carbohydrate-modifying enzymes have a short N-terminal domain that faces the cytosol, a single transmembrane alpha helix, and a large C-terminal domain that faces the Golgi lumen and that contains the catalytic site. How the membrane-spanning alpha helix in a Golgi enzyme causes its localization and prevents its movement to the plasma membrane is not known.
Identifier: GO:0045053
Synonyms: protein-Golgi retention; retention of protein in Golgi
Parent terms: is a maintenance of protein location in cell; part of protein localization to Golgi apparatus
Aspect: biological process
Evidence codes: IBA biological aspect of ancestor

Genes annotated directly (1):
- COG7 (component of oligomeric golgi complex 7): involved in, IBA
